riboflavin kinase activity
Candida tropicalis MYA-3404, Gene Ontology annotations

Catalysis of the reaction: ATP + riboflavin = ADP + FMN + 2 H+.

Identifier: GO:0008531
Parent terms: is a kinase activity; is a phosphotransferase activity, alcohol group as acceptor
Aspect: molecular function
Evidence codes: IEA electronic annotation

Genes annotated directly (1):
- CTRG_00724 (riboflavin kinase): enables, IEA
